PMC5292663-FEB4-7-187-s003.xls-HC1 HC3 Cds Exp Up-Gene
Homo sapiens, Enrichr library Rummagene signatures

Study: PMC5292663
Set type: gene sets mined from supplementary tables of open-access papers
Resource: https://rummagene.com/

Labelled up (1404):
ZMIZ2, ARL6IP1, RELA, EFR3A, KIAA1217, EIF5AL1, PRDX6, OSER1, TBC1D9, PIK3CA, IFITM3, TXLNG, ANXA5, CTNNBL1, STK25, RALB, GTPBP2, CD2AP, FLVCR2, CXCL6, APOL4, BIRC2, DOCK10, TNFSF15, FAM124A,
MICA, CPSF7, ZCCHC10, BIRC8, ING1, BTG3, CCL8, KLF10, TMEM268, EHD1, SRGN, TMEM62, EIF4E, YWHAG, IRF7, YEATS2, UXS1, ERO1B, ZBP1, VCAM1, DIP2B, LGALS3, FOXD2, SNRNP48, DHX15,
THBD, ANTXR2, BAK1, C1R, NFATC2IP, MEDAG, WDFY2, KCNE4, ABCA5, MR1, DNAJA1, TNFAIP6, TOR1AIP2, CDKN2D, CCDC184, CSRNP1, USO1, AGO2, PRKX, ADAM12, SPON2, ARRDC3, CDC73, CD47, TBL1Y,
ISG15, EMP2, B4GALT1, UVRAG, SFT2D2, ADAMTS4, SMS, GNG2, APOL6, ARF3, CH25H, MSX1, FAM186B, NLRC5, CKAP4, CALM1, GSAP, ZEB2, IL17RB, IL1B, GAL3ST4, WARS1, JADE2, ENTPD5, UBQLNL,
C1QTNF1, NCOA4, SNX3, TGM2, CCT3, SPPL2A, TAB2, P4HA1, STK10, USP31, LAMB3, PRDX1, MAGT1, COASY, ABCC3, PLGRKT, SLFN12, NFE2L3, LRCH1, VEGFC, ZFP36, ADPRS, DUSP1, TOP2A, FADS3,
URGCP, SAR1B, PSMA6, NFKB1, ERN1, CXCL5, AOC3, HIGD1A, GGT2P, CDO1, N4BP1, GTF2IRD1, CCDC127, ISY1-RAB43, MGST1, EDEM3, PPTC7, H3-5, B2M, AFF4, ANGPTL1, KAT2B, LATS2, GTF2A1, DDI2,
SOAT1, PYURF, IKBKE, YME1L1, PRDM8, CBR3, JUP, ABHD13, STK40, DDO, NXF1, NCCRP1, PPA1, ORC6, MFAP5, CCL3L3, MPZL1, ARHGAP27, CXCL2, FKBP5, ADAR, AEN, MAML2, CRTC2, PELI1,
BATF3, SLC2A14, ZFP36L1, TGIF1, LIG4, GLIS3, EDIL3, TCIRG1, CASK, OGDH, ASPHD2, GTPBP1, SH2B3, NRP2, MMAA, ZC3H12A, DENND5A, PIEZO1, CCL4, PRKAG2, ITGA1, ADGRA3, BTN2A3P, RAB12, TMX1,
TNC, GGTLC2, UNC13D, ABTB2, KLC4, IGSF8, BID, ELOVL5, LRFN4, SMIM13, PCF11, BEGAIN, TYK2, SOS1, UBE2L6, CFAP91, SLC9A5, NSFL1C, PDPN, RNF144B, SMG1, NDP, LRCH4, RBCK1, SPRY2,
BCAP29, BLOC1S3, CISD1, EFHD2, EGR1, AK3, ARHGEF40, TRAF1, TMED10, TENT5A, PGAM1, ZNF710, ICAM1, LAMA1, STYX, USP42, VAMP5, FSTL1, SIAH2, LIFR, SPTLC2, LUM, LAG3, SDHA, TMEM140,
OXTR, EPSTI1, SLC12A7, NRN1, VSIG10L, CD276, ASAP2, DESI1, OGFRL1, MET, CKB, USP12, SDSL, IGDCC4, COL4A1, RMC1, PPM1K, CHORDC1, IRF1, B3GNT7, GNG5B, DGLUCY, RABGGTA, PTPN2, TNFSF9,
ITGB8, CDKL1, CDK6, MSX2, RAB9A, SCARB2, IL15RA, ARMCX1, CNP, SERPING1, NINJ1, RLF, GBP1, RNF31, ERO1A, RORA, MYH3, UBC, XIAP, TJP2, NUB1, SLFN11, OSBPL8, TVP23C-CDRT4, ATP2B4,
MTF1, WBP2, SCPEP1, IGFBP6, AKR1C2, DYNLT1, MDK, IER2, MAFG, CHMP4B, NAMPT, WHAMM, PTPN12, DNER, PSD3, ETNK1, PIK3R3, KARS1, TFPI2, ATP6AP2, DCAF12, LYVE1, IFI27L1, PTGER2, SPTBN5,
TM9SF2, GNA13, GPR37L1, GARIN1A, SLC25A37, RNF19B, DUSP6, KLF4, PTP4A1, AKT1S1, PSMF1, TMED5, TRIM47, CDC37, CGGBP1, TBC1D22B, SPATA2, CCL3L1, ELOVL7, PSME1, MAOB, CCL19, DCUN1D1, AVPI1, DHRS13,
ATXN1, FEM1C, MX1, CALCOCO2, PM20D2, TRPV2, PRELID1, PDCD5, IGF1, ZNF3, PRKD2, RGS10, COQ10B, SH3PXD2B, OSTM1, ZSWIM6, ETV6, MTHFR, MMP1, MSC, SUZ12, SNX6, PHLDA2, HOXD4, SLC25A22,
CPNE8, PCGF5, RSPO3, SERPINA3, BPNT2, FBLN7, PTTG2, TTC38, TNFSF10, SEC23B, CHPF, IGIP, ADSS2, CX3CL1, CSF1, ASS1, MLLT6, CXCL3, STT3A, ZBTB43, ELF1, UBE2D1, KCNMB1, RBM22, SAP18,
YES1, CCR7, OAS2, PARP4, CP, PGM2L1, BNIP3, RNF114, TPM3, DDX21, LAPTM4A, IFIT2, SLC43A3, PRKY, TMEM229B, LRRC59, FZD9, ATXN7, TNFRSF10B, MAN1A1, KIFAP3, KLF6, EIF1AY, MN1, MEIS1,
PLXNA4, SLC16A1, NEGR1, PATL1, SOD2, TMEM212, ZFP36L2, SLFN5, SIRPA, SLC43A2, PTX3, EIF2AK2, SRM, EXT1, MKRN4P, EXOSC10, IER3, ZNFX1, RRAD, CYSTM1, EPB41L4B, NT5E, RABGAP1L, SGCB, INSIG2,
XRN1, RFX5, LGALS3BP, POR, RAB18, REC8, APOL2, PDK4, UBALD2, IFI30, GOLPH3, BET1, ARL5B, NFKB2, MRPS30, ANGPTL6, PSMB10, ZFPM2, CYP7B1, RIPK1, S1PR2, DDX18, NFKBIA, IFIH1, UBE2B,
IFIT1B, FBXO32, MMP3, CLINT1, EGFLAM, POLR1F, ACADVL, VRK2, FKBP1C, IL4R, VXN, STK24, PHF11, SPHK1, PHLDA1, GOLM1, AHCYL1, ZBTB33, C3, SLC2A3, LGMN, NT5C3A, GJD3, DKK3, SPTSSA,
ABCA1, PLEKHA4, PLD1, BCL2A1, VPS29, DRAM1, PSMA5, IL10RB, NHSL3, FMR1, SRP54, INO80D, LMO4, STIMATE, HERC6, EMP3, SEMA3C, CDON, STAT2, TNFRSF9, SMCHD1, CFH, APOBEC3B, RHEB, COTL1,
FOXC1, AIDA, SLC7A1, CLIP2, EPB41L3, SFT2D1, BAMBI, KDM7A, ALKBH5, OSR2, TBC1D10A, BMPR2, ATP6V1C1, UPP1, PLAUR, SOCS5, HTATIP2, PARP9, HBEGF, TMEM50A, DNAJB6, TBL1X, CLIC1, KLF9, MANEA,
AKAP7, DMXL1, ARHGAP24, FRS2, UBE2V2, BDKRB2, ZC3H12D, DYM, USP13, TMEM106A, GAS7, TNF, CCNB1, EPHB2, FGFR1OP2, FZD10, WTAP, PLK2, KCMF1, AMER1, SNAPC1, NCEH1, OAF, CDC5L, CCND3,
SLFN13, TRIM38, PLAT, SEMA4D, SMAD1, SFMBT1, AGPAT3, MAPK11, TLK2, NMB, ELK1, RNF38, GJC2, SLC37A1, UBE2Z, RASSF3, SIPA1, GBP2, CHMP4BP1, CSTB, CRAMP1, BACE2, ACSL4, IRF9, GRINA,
MIA3, PSMA2, RAB8B, RHBDF2, TMEM219, DCPH1, NUP62, PLPP1, HSD11B1, PDLIM1, SMC5, WAC, MCTP2, GGT3P, USP18, SMOX, GSTK1, UBD, CCL7, DMXL2, TRAFD1, GFPT2, EMC7, SIK2, SPART,
SQSTM1, IL22RA1, SEC24A, NR1D1, MCL1, PLOD2, PANX1, PID1, PSME2, TNFRSF10A, IFNGR1, NR3C1, PSTPIP2, RIPK2, RUBCN, UBL3, CMTM6, KLF11, PDGFRL, RAB10, TMEM123, MAD2L2, ING2, DYNC1H1, TNFAIP8,
SOCS1, FOS, GALNT16, DSP, DCUN1D5, CTSO, TICAM1, SYPL1, SOCS3, LMO2, MKRN1, HIRA, NOS2, PARP14, CD44, MBD5, RIGI, VPS26A, LAP3, UBE2J1, COL9A2, CHST15, ITM2B, SLFN12L, ZCCHC2,
SELE, ABHD17C, NEU1, HIF1A, DNAJC10, STAG2, MLKL, APOBEC3H, ARF1, AP5B1, SLC6A8, COL7A1, KLKB1, DUSP5, GPBP1, AFTPH, RAB1A, CHRNB1, M6PR, TRIM34, CDC50A, CEP350, RGS16, IRF2, CDKN2B,
FJX1, PKDCC, HINT3, PRDM1, APH1A, CYCS, KREMEN1, IFITM1, HSP90B1, SUB1, NECTIN2, PRP4K, UBR1, CCNT2, CCL13, B3GNT2, LZTS2, MYDGF, TIFA, KPNA2, RELT, FOXF2, SEC24B, VANGL1, PDZK1IP1,
CCDC71L, PSMB9, JAK1, FUNDC2, EMB, ISG20, TASOR2, XPO1, TREX1, ICAM2, DTX3L, BBLN, TAP1, CREB3L2, NEK7, CLIC6, RASD1, CD68, DOCK4, FKBP1A, CYP1B1, COX17, UBB, MBOAT2, NUP58,
FBXW5, TNFSF13B, STT3B, CCL3, CA2, CSDE1, BLTP3A, SULT1C3, CITED4, FGFR1, SDCBP, TPBG, CCDC50, MSN, PLXNA2, GGTLC1, TMEM165, DYRK3, MMP2, CA12, PLA2G4A, TENT4B, IPMK, ECT2, ADM,
LACC1, DDX52, G0S2, TNIP1, USP25, CHSY3, OSGIN2, DAAM1, ARHGAP29, C3AR1, ANGPTL7, JUN, COL5A3, FAS, TSC22D1, MED13, P3H2, ALCAM, TRIM21, WNT5A, NCAPH2, ZNF277, PTAR1, CCL4L1, STBD1,
COX10, RNASEK, QKI, CGAS, NTN1, STC1, ZDHHC11, TNFRSF1B, PRSS23, H3-3A, SLC30A1, UNC93B1, BMAL2, TNFRSF10D, IFT57, EVL, TNFAIP2, PLAGL2, TLE3, NUFIP2, PIM1, DBI, CSTF3, TJP1, IDUA,
DDX60, AK2, RGS20, TRIM14, RNF213, EFNA1, MSI2, RB1, KDM2A, LITAF, TMBIM1, TRAF3IP2, CCL5, DUSP8, POLR2K, SRGAP2, MYH11, NUP188, COL16A1, PLBD1, MAX, LAMP2, TIMP1, GCH1, PDIA4,
ID2, EZR, MAPKAPK2, INSIG1, TAP2, SAT1, STAP2, ARL6IP6, HIVEP1, ABL1, STX4, MMP13, ISY1, IGHMBP2, IFITM2, HSPA1B, ATP2B1, NIPA1, MYD88, GSDME, PRKCD, AKR1C3, TMBIM4, TBX19, TMEM9B,
KIAA0040, DOP1B, DENND3, XYLT1, RBM43, SLC35G2, THEMIS2, S100A16, PDZRN3, AOC2, PPP1R18, IFI27, SPX, ITGA7, SEMA3B, DUSP10, PPM1J, STX17, NUAK2, ACVRL1, PDIA6, MAP3K14, CLUH, TIPARP, AKR1C4,
SLC71A1, NOD2, GTF2B, TGIF2, GNG5, ARL4A, TLR3, STAT4, DPYD, ACTR2, PPP2CB, YRDC, ITPRIP, HNRNPCL4, CHST2, BIRC3, PLEKHN1, MAP3K11, RBFOX2, TMEM106B, SAV1, PPP1R15B, GRK5, SERPINA1, MCC,
IGFBP5, ARL13B, TMED2, STAT5A, TXN, TRAPPC10, MOB1A, ABCC9, ZFYVE26, IBSP, COL4A2, DENND2D, SAMHD1, APOL1, S1PR3, SAMTOR, MYO5B, CCL18, ABHD16A, CSNK1G1, POMP, RHOC, POLA2, CUL5, CNOT3,
PPIF, STX12, PON2, TESK2, ZNRF2, SNRPB2, CTNNAL1, CKS1B, NIBAN1, GNPNAT1, HILPDA, ELMO2, IL12A, PTGES, BMP2, IFIT1, MX2, SPSB1, A4GALT, ACSL3, USF1, BDNF, ETHE1, POU5F1, PPP4R4,
BHLHE41, MAP3K10, CMTR1, REL, TYMP, HAPLN1, GMPR, PPME1, ALPK1, SERTAD2, RWDD4, MICB, CAPZA2, NOTCH2, OAS3, CALHM5, TNKS2, HNRNPCL2, FXYD5, MCUB, RND1, GPR137B, GLRX, CTHRC1, PREX1,
TWIST2, PNRC1, PTPRJ, TMEM51, IFI44, ARHGAP31, PNPT1, STXBP4, BPGM, DLL1, LYRM4, BLVRA, VPS13A, CACUL1, ANKFY1, NECTIN1, OAS1, CCL11, PI4K2A, ROR2, CCDC86, IL4I1, DEAF1, PSMB2, SLC25A34,
CEBPB, CDKN2A, NUDCD1, KRT8, FLT3LG, SLC18B1, LPIN2, NDUFA9, CLK1, SPOPL, NUP93, SHFL, HSP90B2P, CCL2, STAT1, SAA2, ANPEP, COLGALT2, APCDD1, CACHD1, NR4A3, AGTRAP, LTBR, BTN2A1, PTBP3,
ACTR3, SAP25, MAD2L1BP, CDC25B, TRIM25, SERPINB8, ITGB3, ACSL5, LGI2, ZDHHC2, SAA1, PIM3, STARD5, OTUD4, GOLT1B, C2CD4B, PFKP, RND3, RNF149, CNTNAP1, SH3BGRL, MICALL2, MMADHC, AHSA1, EIF1AX,
SLC15A3, AKR1C1, FLOT2, ZBTB42, CXCL16, FTH1, LIF, MMGT1, RAB11A, TRIM44, IER5, JUNB, MAT2B, ELF3, RNF217, ARL8B, TVP23C, WDR25, RAB42, NFKBIE, JAK2, RAP1GAP2, CASP4, TVP23B, TRIB1,
SELENOI, GEM, IFNAR1, C1GALT1C1, SLC25A28, LGALSL, NBN, DERL1, PSMA3, SSTR2, PRKCE, PSD4, BST2, SPATS2L, SMURF2, GBP3, SLC7A5, PLK1, FUT4, EHD4, MMD, EIF1B, LBR, GSTO1, MXD1,
SP110, CD70, ZDHHC9, ATF3, MOV10, MT1X, ADAM15, CD55, CFB, RBMX, MEOX1, MRPL17, PLK3, ACKR3, PTGS2, BRIP1, POU5F1B, NAPA, LMAN1, XPO5, PFKFB3, TMEM65, TM9SF3, SOBP, SLC2A1,
FABP3, FYN, WSB2, SGK1, PSMB8, CCL4L2, CYB5A, SYT7, POGLUT1, RASSF8, MAP3K5, KYNU, BAG1, SERPINB9, BCL3, TNFAIP3, JAM2, CIAO2B, LY6E, SERPINE2, CKS2, TBX15, HS3ST3B1, ARL8A, MVB12B,
DNPEP, LARGE1, STX5, TLR2, NDC80, RPS6KB1, MSL2, HES1, LRIG1, IMPA1, SLC30A7, IL23A, FOXC2, ELOVL6, HNRNPCL1, IDO1, TDRD7, LARP4B, TRIM69, KBTBD8, SPAG1, ATP10A, PIM2, ADAMTS6, NFIL3,
GAREM1, ITPR3, CYLD, PML, SLC2A6, XBP1, PPP1R15A, APOL3, SLC11A2, HELZ2, GSDMD, SUOX, OPTN, ZC3H12C, FGL2, PRRC2C, UBTD2, PRRG1, EGLN1, SLC25A12, RSAD2, CAPZA1, SYTL4, MAP3K2, AKR1B1,
HOXD3, AKAP12, PDZD2, IFI35, RBPMS, CNOT6L, MRGBP, PTGES3, REEP5, ZNF207, PDCD1LG2, CLDN23, CDK17, BAIAP2, BHLHE40, PDE4B, PTTG1, NECTIN3, SAMD9L, SERINC1, MFHAS1, LCMT1, VSTM4, SIGIRR, USP41P,
TNFRSF11B, ATP6V0A2, TNFRSF10C, OGFR, MAP2K2, CASP5, BTG2, CHMP1B, TMEM60, ZNF697, CAMKK2, SYNGR2, IFI27L2, GPRC5A, CLDND1, UGP2, HSPA13, FNDC3B, CLCF1, KATNBL1, SDC4, SEC61G, CXCL1, PPP2R2A, CCN4,
ALOX15B, TMEM109, CYRIA, RAD23B, EIF5A, CD82, NPTN, CLIC4, AKR1A1, ELK4, BDKRB1, COMT, HSPA5, PDLIM4, PARP10, LGALS8, GALNT2, HYOU1, CGNL1, PHC3, PLSCR1, FGF2, MRPL32, PTN, PFKL,
ZC3HAV1, ZDHHC11B, PTP4A2, PSMA4, VTI1A, SMAD4, STX11, GATA6, ITGA5, RTP4, CSPG4, APOBEC3F, ARPC2, APOBEC3G, RPN1, S100A11, MGAT2, AGRN, SOX9, SYT12, CIART, PMAIP1, PTTG3P, APOBEC3D, RAB20,
NOTCH1, CSF3, MB21D2, NRIP1, MT2A, IL34, MYPOP, NAGK, LHFPL6, GPR180, C2CD4A, DUSP16, IFIT3, CASP1, HCFC2, NDUFV2, ERP44, CAV1, IL6, DRAP1, RCC2, SHB, SH3GLB1, FSTL3, ZNRF1,
SLC39A8, EMC2, MASTL, CCNL1, GGTLC3, TBC1D1, FOXQ1, DTX2, ENY2, GNPTAB, CAMSAP2, BTN2A2, RNF122, ATF5, KHNYN, TAPBP, KRT75, NRIP3, TLNRD1, MIER1, SLCO3A1, NGF, MAFF, MINPP1, LYSMD2,
AGA, RAC1, C1S, IFNAR2, TMSB10, ST3GAL1, SLC39A14, TIMELESS, SMARCA5, MARCKS, HK2, ESPL1, HSPA1A, TM4SF1, PGAM4, KLF12, AGFG1, SULT1C4, GGT1, ARSJ, PARP8, SNX27, HNRNPC, ENPP1, CRISPLD2,
CFLAR, CD164, FOCAD, DNAJC1
